Organism: Homo sapiens
Source: Enrichr library Rare Diseases AutoRIF ARCHS4 Predictions
Set type: genes associated with a disease
Resource: https://amp.pharm.mssm.edu/geneshot/

Genes (200):
ABCC1, ABCD1, ACADVL, ACIN1, ACTN4, AGPAT3, AKT1, AKT1S1, AMDHD2, ANAPC2, ANKRD52, ANXA11, AP1B1, AP3D1, AP5Z1, APH1A, APLP2, ARFGAP1, ARFGEF2, ARHGEF10L, ARHGEF11, ARHGEF2, ATP1A1, ATRN, ATXN2L,
BAG6, BCL3, BLTP2, CANT1, CDC42BPB, CERS2, CHMP4B, CHPF2, CIC, CLCN7, CLPTM1, CLUH, CMTR1, CNOT12, CTNND1, CTSA, CTSD, CTSZ, DNM2, DOT1L, DVL3, EHBP1L1, EIF4G1, EPS8L2, ERF,
ERGIC1, ESRRA, FAM120A, FBRS, FCGRT, FLII, FURIN, GAA, GAK, GBF1, GCN1, GNS, GPR107, GRINA, GRN, H6PD, HDLBP, HTT, HUWE1, HYOU1, IGF2R, IL13RA1, INF2, INPPL1, INTS1,
ISY1-RAB43, KDM2A, KDM5C, KHNYN, KIAA2013, KIFC3, KMT2B, LAMB2, LAMP1, LASP1, LRP10, LRP5, MAFK, MAN1B1, MAN2B1, MAP3K11, MAPK13, MAPKAPK2, MGAT1, MGAT4B, MINK1, MOGS, MVP, MYH9, MYO1C,
MYO9B, NAGLU, NCOR2, NDST1, NECTIN2, NFE2L1, NFKB2, NOMO1, NOP9, NPC1, NPLOC4, NUCB1, NUMA1, OGDH, OGFR, OSBP, P4HB, PACSIN2, PCNX3, PDXK, PGAP6, PHRF1, PIEZO1, PKD1P1, PLCB3,
PLEKHM2, PLXNB2, PNPLA6, POR, PPARD, PPP1R12C, PPP6R1, PRRC2A, PTPN23, RAB35, RAPGEF1, RBM47, REXO1, RP11-958N24.1, RPTOR, RRBP1, RUSF1, RXRA, SBF1, SBNO2, SCAF1, SDF4, SEC16A, SEC61A1, SELENOP,
SEPTIN9, SLC12A4, SLC12A7, SLC38A10, SLC39A7, SLC4A2, SMG5, SPSB1, SRCAP, SRRM2, ST14, SUPT6H, SURF4, SYMPK, SYVN1, TAOK2, TBC1D2B, TBC1D9B, TEP1, TGOLN2, TJP2, TLN1, TMBIM1, TMEM127, TMEM214,
TMEM259, TMEM63A, TMEM63B, TNIP1, TNRC18, TNS3, TOM1, TPCN1, TRAPPC10, TRIM25, TRIP10, TRIP12, TRRAP, UBR4, UNC93B1, UPF1, USP19, VPS37C, WDR1, WDR81, XAB2, ZC3H12A, ZC3H7B, ZDHHC5, ZSWIM8

Gene set: Polycystic liver disease
